Organism: Homo sapiens
Source: Gene Ontology annotations
Aspect: biological process
Evidence codes: IEA electronic annotation; ISS sequence or structural similarity

Genes annotated directly (2):
- KAT8 (lysine acetyltransferase 8): involved in, ISS; IEA
- MCUB (mitochondrial calcium uniporter dominant negative subunit beta): involved in, ISS

GO term: positive regulation of skeletal muscle satellite cell differentiation
Any process that activates or increases the frequency, rate or extent of satellite cell differentiation.
Identifier: GO:1902726
Synonyms: up regulation of satellite cell differentiation; up-regulation of satellite cell differentiation; upregulation of satellite cell differentiation
Parent terms: is a positive regulation of skeletal muscle cell differentiation
Regulates: positively regulates skeletal muscle satellite cell differentiation
